calcium ion import across plasma membrane
Homo sapiens, Gene Ontology annotations

The directed movement of calcium ions from outside of a cell, across the plasma membrane and into the cytosol.

Identifier: GO:0098703
Synonyms: calcium ion import into cell; calcium ion uptake into cell
Parent terms: is a calcium ion import; is a calcium ion transmembrane import into cytosol; is a inorganic cation import across plasma membrane; is a calcium ion import into cytosol
Aspect: biological process
Evidence codes: IBA biological aspect of ancestor; IC inferred by curator; IDA direct assay; IEA electronic annotation; IMP mutant phenotype; ISS sequence or structural similarity

Genes annotated directly (11):
- ATP2B4 (ATPase plasma membrane Ca2+ transporting 4): involved in, IC PMID:8530416
- CACNA2D1 (calcium voltage-gated channel auxiliary subunit alpha2delta 1): involved in, ISS
- SLC24A1 (solute carrier family 24 member 1): involved in, ISS (occurs in plasma membrane) PMID:10662833
- SLC24A2 (solute carrier family 24 member 2): involved in, IDA (occurs in plasma membrane) PMID:10662833
- SLC24A4 (solute carrier family 24 member 4): involved in, ISS; IEA
- SLC8A3 (solute carrier family 8 member A3): involved in, IEA
- TRPM1 (transient receptor potential cation channel subfamily M member 1): involved in, IDA PMID:23452348
- TRPM2 (transient receptor potential cation channel subfamily M member 2): involved in, ISS; IEA
- TRPV1 (transient receptor potential cation channel subfamily V member 1): involved in, IDA PMID:11226139; IBA
- TRPV5 (transient receptor potential cation channel subfamily V member 5): involved in, IDA PMID:18768590; IBA
- TRPV6 (transient receptor potential cation channel subfamily V member 6): involved in, IDA PMID:11097838; IMP PMID:29861107; ISS; IBA; 1 more

Genes annotated directly: involved in, IBA (13):
CACNA1G, CACNA1D, CACNA1B, CACNA1H, TRPV4, TRPV2, CACNA1F, TRPV3, CACNA1I, CACNA1A, CACNA1S, CACNA1C, CACNA1E
